Relations of Homo sapiens GEMIN5 in curated interaction databases, through Pathway Commons

GEMIN5 interacts with AAR2 (BioGRID) [PMID 28515276]; ACE2 (BioGRID) [PMID 36057605]; ACTR1B (BioGRID) [PMID 23221635]; ADRM1 (BioGRID) [PMID 35831314]; AHCY (IntAct) [PMID 28877994]; AIRE (BioGRID) [PMID 20085707]; AK1 (IntAct/BioGRID) [PMID 26496610]; AKAP9 (BioGRID) [PMID 23221635]; AKR1D1 (IntAct/BioGRID) [PMID 26186194, 28514442, 33961781]; ARMC5 (BioGRID) [PMID 33961781]; ASF1B (BioGRID) [PMID 35831314]; ATF1 (BioGRID) [PMID 29884807, 35271311]; ATG16L1 (BioGRID) [PMID 30196744]; BAP1 (BioGRID) [PMID 35446349]; BARD1 (BioGRID) [PMID 22990118]; BIRC3 (BioGRID) [PMID 30948266]; BMI1 (BioGRID) [PMID 24457600]; BRCA1 (BioGRID) [PMID 26831064]; BRD4 (BioGRID) [PMID 32416067]; BZW1 (BioGRID) [PMID 35831314]; CAPZB (BioGRID) [PMID 35831314]; CARM1 (BioGRID) [PMID 35831314]; CCNF (BioGRID) [PMID 36114006]; CD40 (BioGRID) [PMID 33961781]; CDC34 (BioGRID) [PMID 29564676].
GEMIN5 interacts with CDK7 (BioGRID) [PMID 35831314]; CDK8 (IntAct/BioGRID) [PMID 26496610]; CENPJ (IntAct/BioGRID) [PMID 26496610]; CFTR (IntAct) [PMID 36012204]; CIAO2A (BioGRID) [PMID 33961781]; CLK1 (BioGRID) [PMID 26167880]; CLNS1A (BioGRID) [PMID 35271311]; CNDP2 (BioGRID) [PMID 35831314]; COLGALT1 (BioGRID) [PMID 35831314]; COMTD1 (IntAct/BioGRID) [PMID 26186194, 28514442, 33961781]; COPS5 (BioGRID) [PMID 31950832]; CPNE5 (IntAct/BioGRID) [PMID 28514442, 33961781]; CPSF6 (BioGRID) [PMID 35271311]; CRY2 (BioGRID) [PMID 25756610]; CSDE1 (BioGRID) [PMID 35831314]; CTNNB1 (BioGRID) [PMID 16230076]; CTTN (IntAct) [PMID 28877994]; CUL3 (IntAct/BioGRID) [PMID 21145461]; CUL5 (IntAct/BioGRID) [PMID 21145461]; CYLD (BioGRID) [PMID 31762063]; DDB1 (BioGRID) [PMID 35831314]; DDRGK1 (BioGRID) [PMID 32807901]; DDX1 (BioGRID) [PMID 22939629]; DDX20 (IntAct/BioGRID/HPRD) [PMID 11714716, 11914277, 12065586, 23221635, 24923560, 26496610 and 3 more]; DDX21 (BioGRID) [PMID 35271311].
GEMIN5 interacts with DDX3X (IntAct/BioGRID) [PMID 26496610]; DDX46 (BioGRID) [PMID 22939629]; DECR1 (IntAct/BioGRID) [PMID 26496610]; DHX15 (BioGRID) [PMID 35831314]; DNAJA2 (BioGRID) [PMID 33961781]; DYNC1H1 (BioGRID) [PMID 35831314]; DYNC1I2 (BioGRID) [PMID 35831314]; DYNC1LI1 (BioGRID) [PMID 35831314]; DYNC1LI2 (BioGRID) [PMID 35831314]; EEF1AKMT3 (BioGRID) [PMID 33961781]; EFTUD2 (BioGRID) [PMID 28515276]; EIF4B (BioGRID) [PMID 35831314]; EIF4E (IntAct/BioGRID) [PMID 16739988]; ESR1 (IntAct/BioGRID) [PMID 31527615]; ESR2 (BioGRID) [PMID 29509190]; ETF1 (IntAct/BioGRID) [PMID 26496610]; EWSR1 (BioGRID) [PMID 22939629]; EXOSC2 (BioGRID) [PMID 35831314]; FBXO6 (BioGRID) [PMID 22268729]; FBXW10 (HPRD) [PMID 12065586]; FBXW11 (BioGRID) [PMID 25515538]; FGF11 (BioGRID) [PMID 28027390]; FGF14 (BioGRID) [PMID 33961781]; FKBP5 (BioGRID) [PMID 35271311]; FMNL1 (BioGRID) [PMID 23182705].
GEMIN5 interacts with FUS (BioGRID) [PMID 29884807, 35271311]; GAR1 (IntAct/BioGRID) [PMID 26186194, 26496610, 28514442, 33961781]; GATD1 (IntAct/BioGRID) [PMID 28514442, 33961781]; GBF1 (BioGRID) [PMID 31519766]; GEMIN2 (IntAct/BioGRID/HPRD) [PMID 11714716, 12065586, 23221635, 26496610]; GEMIN4 (IntAct/BioGRID/HPRD) [PMID 11714716, 12065586, 23221635, 26496610]; GEMIN6 (IntAct/BioGRID/HPRD) [PMID 12065586, 23221635, 26496610]; GEMIN7 (IntAct/BioGRID) [PMID 26496610, 33961781]; GEMIN8 (IntAct/BioGRID) [PMID 26496610, 33961781]; GOLGA4 (IntAct/BioGRID) [PMID 26496610]; GSPT1 (BioGRID) [PMID 35831314]; H2AC18 (IntAct/BioGRID) [PMID 26496610]; H2AC19 (IntAct/BioGRID) [PMID 26496610]; HDAC1 (BioGRID) [PMID 34709266]; HDAC6 (IntAct/BioGRID) [PMID 26496610]; HEATR6 (BioGRID) [PMID 35831314]; HNRNPH1 (BioGRID) [PMID 35271311]; HNRNPL (BioGRID) [PMID 35831314]; HSPA1A (BioGRID) [PMID 32687490]; HSPA1B (BioGRID) [PMID 32687490]; HSPA7 (BioGRID) [PMID 32687490]; HTATIP2 (BioGRID) [PMID 35831314]; IMPDH2 (BioGRID) [PMID 35831314]; IPO5 (BioGRID) [PMID 35831314]; JUN (IntAct) [PMID 25609649].
GEMIN5 interacts with KDM1A (BioGRID) [PMID 34709266]; KDM6B (BioGRID) [PMID 30224337]; KIF5B (BioGRID) [PMID 35831314]; KLC1 (BioGRID) [PMID 35831314]; LARP7 (BioGRID) [PMID 29845934]; LGR4 (BioGRID) [PMID 24639526]; LPIN1 (IntAct/BioGRID) [PMID 26496610]; LRPPRC (BioGRID) [PMID 35831314]; LRRC31 (BioGRID) [PMID 33005030]; LRRK2 (IntAct) [PMID 31046837]; LSM11 (IntAct/BioGRID) [PMID 26496610]; LSM14B (BioGRID) [PMID 35831314]; MAD2L1 (BioGRID) [PMID 33961781]; MAGEL2 (BioGRID) [PMID 34265304]; MAP1LC3B (BioGRID) [PMID 33545068]; MAP2K4 (BioGRID) [PMID 17541429]; MAP3K5 (BioGRID) [PMID 17541429]; MAP4 (BioGRID) [PMID 35831314]; MAPK3 (IntAct/BioGRID) [PMID 26496610]; MAPK8 (BioGRID) [PMID 17541429]; MCMBP (BioGRID) [PMID 35831314]; MEX3C (IntAct) [PMID 22863774]; MIB1 (BioGRID) [PMID 31462741]; MOV10 (BioGRID) [PMID 22658674]; MRPL42 (BioGRID) [PMID 33961781].
GEMIN5 interacts with MYC (BioGRID) [PMID 29467282]; NAA40 (BioGRID) [PMID 33916271]; NAPA (IntAct) [PMID 28877994]; NAPG (IntAct) [PMID 28877994]; NCBP1 (IntAct/BioGRID) [PMID 32960270, 35831314]; NCKIPSD (IntAct) [PMID 35016035]; NFKB1 (BioGRID) [PMID 35831314]; NPM1 (BioGRID) [PMID 35271311]; NPTN (BioGRID) [PMID 33961781]; NR2C2 (BioGRID) [PMID 30463901]; NSD2 (BioGRID) [PMID 24923560]; NTRK1 (BioGRID) [PMID 25921289]; NXF1 (BioGRID) [PMID 22658674]; OASL (IntAct/BioGRID) [PMID 30833792]; OGA (BioGRID) [PMID 35831314]; OTUB1 (BioGRID) [PMID 35831314]; OTULIN (BioGRID) [PMID 31504727]; P2RY6 (IntAct/BioGRID) [PMID 30833792]; PARP2 (BioGRID) [PMID 23221635]; PBK (BioGRID) [PMID 35831314]; PDCD6IP (BioGRID) [PMID 35271311]; PEA15 (BioGRID) [PMID 33961781]; PFDN1 (IntAct/BioGRID) [PMID 26496610]; PHGDH (IntAct) [PMID 28877994]; PHLPP1 (BioGRID) [PMID 33397691].
GEMIN5 interacts with PIH1D1 (BioGRID) [PMID 28515276]; PLEKHA4 (BioGRID) [PMID 31091453]; PLEKHA7 (IntAct) [PMID 28877994]; PLOD1 (BioGRID) [PMID 22863883]; PPP1CB (BioGRID) [PMID 35831314]; PRICKLE4 (BioGRID) [PMID 33961781]; PRKCB (IntAct/BioGRID) [PMID 31980649]; PRKN (BioGRID) [PMID 35509820]; PRPF8 (BioGRID) [PMID 28515276]; PSMB6 (BioGRID) [PMID 35831314]; PSMD10 (BioGRID) [PMID 35831314]; PSMD3 (BioGRID) [PMID 35831314]; PSMD6 (BioGRID) [PMID 35831314]; PSME1 (BioGRID) [PMID 35831314]; PSME4 (BioGRID) [PMID 35831314]; PSPC1 (BioGRID) [PMID 35271311]; PTGES3 (BioGRID) [PMID 33961781]; PTPN1 (BioGRID) [PMID 35831314]; RAF1 (IntAct) [PMID 37045861]; RARA (BioGRID) [PMID 35271311]; RB1CC1 (BioGRID) [PMID 34226595]; RBM14 (BioGRID) [PMID 35271311]; RBM39 (BioGRID) [PMID 35271311]; RC3H1 (BioGRID) [PMID 30209976]; RCC2 (BioGRID) [PMID 35831314].
GEMIN5 interacts with RCOR1 (BioGRID) [PMID 34709266]; RDX (BioGRID) [PMID 33961781]; RHBDD1 (BioGRID) [PMID 31177093]; RMC1 (IntAct/BioGRID) [PMID 33144569]; RN7SL1 (BioGRID) [PMID 23221635]; RNF113A (BioGRID) [PMID 35819319]; RNF4 (BioGRID) [PMID 29180619]; RNPS1 (IntAct) [PMID 17353931]; RNU1-1 (BioGRID) [PMID 23221635]; RNU2-1 (BioGRID) [PMID 23221635]; RNU4-1 (BioGRID) [PMID 23221635]; RPA1 (BioGRID) [PMID 24332808]; RPA2 (BioGRID) [PMID 24332808]; RPA3 (BioGRID) [PMID 24332808, 35831314]; RPN1 (IntAct) [PMID 28877994]; RPRD1B (IntAct) [PMID 28877994]; RPS16 (BioGRID) [PMID 35271311]; RPS20 (BioGRID) [PMID 35831314]; RPSA (IntAct) [PMID 28877994]; RRBP1 (IntAct/BioGRID) [PMID 28877994, 35831314]; RRM1 (BioGRID) [PMID 35831314]; RRP1B (IntAct) [PMID 20926688]; RSPRY1 (IntAct) [PMID 28877994]; RUVBL2 (BioGRID) [PMID 35831314]; S100A2 (BioGRID) [PMID 35831314].
GEMIN5 interacts with S100A6 (BioGRID) [PMID 33961781]; SAFB (IntAct) [PMID 28877994]; SDC4 (IntAct) [PMID 28877994]; SEC13 (IntAct) [PMID 28877994]; SEC23A (IntAct) [PMID 28877994]; SEC23B (IntAct) [PMID 28877994]; SEC23IP (BioGRID) [PMID 35831314]; SEC24C (IntAct) [PMID 28877994]; SEH1L (IntAct) [PMID 28877994]; SEMA7A (IntAct) [PMID 28877994]; SEPHS1 (IntAct) [PMID 28877994]; SEPTIN2 (IntAct) [PMID 28877994]; SEPTIN7 (IntAct) [PMID 28877994]; SERPINH1 (IntAct) [PMID 28877994]; SET (IntAct) [PMID 28877994]; SETD1A (IntAct) [PMID 28877994]; SF1 (IntAct) [PMID 28877994]; SF3A1 (BioGRID) [PMID 35271311]; SFPQ (IntAct) [PMID 28877994]; SGF29 (IntAct) [PMID 28877994]; SGTA (IntAct) [PMID 28877994]; SH2D3C (IntAct/BioGRID) [PMID 31980649]; SH3GL1 (IntAct) [PMID 28877994]; SH3KBP1 (IntAct) [PMID 28877994]; SHKBP1 (IntAct) [PMID 28877994].
GEMIN5 interacts with SIPA1L3 (IntAct) [PMID 28877994]; SIRT6 (BioGRID) [PMID 34244565]; SIRT7 (BioGRID) [PMID 22586326]; SLBP (IntAct) [PMID 28877994]; SLC35G1 (BioGRID) [PMID 33961781]; SMN1 (IntAct/BioGRID/HPRD) [PMID 11714716, 12065586, 23221635, 24923560, 26496610, 26908624 and 2 more]; SMN2 (IntAct/BioGRID/HPRD) [PMID 11714716, 12065586, 23221635, 24923560, 26496610, 26908624 and 2 more]; SMS (BioGRID) [PMID 35831314]; SMTN (IntAct) [PMID 28877994]; SNRNP70 (IntAct/BioGRID) [PMID 26496610, 28514442, 28877994, 29802200, 33961781]; SNRPA (BioGRID) [PMID 35271311, 35831314]; SNRPA1 (IntAct/BioGRID) [PMID 26186194, 28514442, 33961781]; SNRPB (IntAct/BioGRID/HPRD) [PMID 11714716, 33961781, 35271311, 35831314]; SNRPB2 (BioGRID) [PMID 33961781, 35271311]; SNRPC (BioGRID) [PMID 35271311]; SNRPD1 (IntAct/BioGRID/HPRD) [PMID 11714716, 26496610, 35831314]; SNRPD2 (IntAct/BioGRID/HPRD) [PMID 11714716, 26496610, 35271311, 35831314]; SNRPD3 (IntAct/BioGRID/HPRD) [PMID 11714716, 26496610, 33961781, 35831314]; SNRPE (IntAct/BioGRID/HPRD) [PMID 11714716, 28514442, 33961781, 35831314]; SNRPF (IntAct/BioGRID) [PMID 11714716, 28514442, 33961781, 35271311]; SNRPG (BioGRID) [PMID 11714716, 28514442, 33961781]; SNRPGP15 (IntAct) [PMID 28514442]; SNRPN (IntAct/BioGRID) [PMID 28514442, 33961781]; SNW1 (IntAct) [PMID 28877994]; SNX9 (IntAct) [PMID 28877994].
GEMIN5 interacts with SORBS1 (IntAct) [PMID 28877994]; SORBS2 (IntAct) [PMID 28877994]; SPINT1 (IntAct) [PMID 28877994]; SPTAN1 (IntAct) [PMID 28877994]; SPTBN1 (IntAct) [PMID 28877994]; SQSTM1 (IntAct) [PMID 28877994]; SRC (IntAct) [PMID 28877994]; SRP54 (BioGRID) [PMID 23221635]; SRP9 (BioGRID) [PMID 23221635]; SRRM2 (IntAct) [PMID 28877994]; SRRT (IntAct) [PMID 28877994]; SRSF3 (BioGRID) [PMID 35831314]; SSR1 (IntAct) [PMID 28877994]; SSRP1 (BioGRID) [PMID 35271311]; STAU1 (BioGRID) [PMID 36232890]; STIP1 (BioGRID) [PMID 33239621]; STOML2 (IntAct) [PMID 28877994]; STON2 (IntAct) [PMID 28877994]; STRAP (IntAct/BioGRID) [PMID 26496610, 28514442, 33961781, 35831314]; SUMO2 (BioGRID) [PMID 32786267]; SYNC (IntAct/BioGRID) [PMID 26496610]; TACC2 (BioGRID) [PMID 35831314]; TAF15 (BioGRID) [PMID 29884807]; TBC1D23 (BioGRID) [PMID 35831314]; THNSL1 (BioGRID) [PMID 35831314].
GEMIN5 interacts with TIPARP (BioGRID) [PMID 35439318]; TNFSF13B (IntAct/BioGRID) [PMID 30833792]; TOP1 (BioGRID) [PMID 35271311]; TOP3B (BioGRID) [PMID 35748872]; TP53 (BioGRID) [PMID 32807901]; TPM3 (BioGRID) [PMID 35831314]; TRIM28 (BioGRID) [PMID 35831314]; TRIM67 (BioGRID) [PMID 36215168]; TSNAX (BioGRID) [PMID 35831314]; TTK (IntAct/BioGRID) [PMID 26496610]; TXN (IntAct/BioGRID) [PMID 26496610]; UBL4A (BioGRID) [PMID 23246001]; UBR5 (IntAct/BioGRID) [PMID 26496610]; UCP3 (BioGRID) [PMID 30295819]; USP10 (BioGRID) [PMID 32382008]; USP15 (BioGRID) [PMID 35831314]; USP9X (BioGRID) [PMID 23112048]; VIRMA (BioGRID) [PMID 29507755]; WWOX (BioGRID) [PMID 24550385]; XRCC5 (BioGRID) [PMID 35831314]; ZFP36L2 (IntAct/BioGRID) [PMID 26496610]; ZNRD2 (IntAct/BioGRID) [PMID 28514442, 33961781]; ZRANB1 (BioGRID) [PMID 35944360].
GEMIN5 is in a complex with DDX20 (IntAct/CORUM) [PMID 11714716, 11748230, 12065586, 12067652, 14681455, 15120993 and 4 more]; GEMIN2 (IntAct/CORUM) [PMID 11714716, 11748230, 12065586, 12067652, 14681455, 15120993 and 4 more]; GEMIN4 (IntAct/CORUM) [PMID 11714716, 11748230, 12065586, 12067652, 14681455, 15120993 and 4 more]; GEMIN6 (IntAct/CORUM) [PMID 11748230, 12065586, 12067652, 14681455, 15120993, 15494309 and 2 more]; GEMIN7 (IntAct/CORUM) [PMID 11748230, 12065586, 12067652, 14681455, 15120993, 15494309 and 2 more]; GEMIN8 (IntAct/CORUM) [PMID 12067652, 14681455, 15120993, 17178713, 32485878]; SMN1 (IntAct/CORUM) [PMID 11714716, 12065586, 12067652, 14681455, 15120993, 15494309 and 3 more]; SMN2 (IntAct/CORUM) [PMID 11714716, 12065586, 12067652, 14681455, 15120993, 15494309 and 3 more]; SNRPA (CORUM) [PMID 11748230, 15494309]; SNRPB (CORUM) [PMID 11748230, 15494309, 17178713]; SNRPD1 (CORUM) [PMID 11748230, 17178713]; SNRPD2 (CORUM) [PMID 11748230, 17178713]; SNRPD3 (CORUM) [PMID 11748230, 17178713]; SNRPE (CORUM) [PMID 11748230, 17178713]; SNRPF (CORUM) [PMID 11748230, 17178713]; SNRPG (CORUM) [PMID 11748230, 17178713]; SNRPN (CORUM) [PMID 11748230]; STRAP (IntAct/CORUM) [PMID 12067652, 14681455, 15120993, 15494309, 17178713, 32485878].